Organism: Sus scrofa
Source: Gene Ontology annotations
Aspect: biological process
Evidence codes: IEA electronic annotation

Genes annotated directly (1):
- SLIT2 (slit guidance ligand 2): involved in, IEA

Further genes annotated to more specific terms (55):
- ADAMTS12 (ADAM metallopeptidase with thrombospondin type 1 motif 12)
- AGT (angiotensinogen)
- AGTR2 (angiotensin II receptor type 2)
- APLN (apelin)
- ATP2B4 (ATPase plasma membrane Ca2+ transporting 4)
- CER1 (cerberus 1, DAN family BMP antagonist)
- CHRD (chordin)
- CHRDL1 (chordin like 1)
- CHRDL2 (chordin like 2)
- CREB3L1 (cAMP responsive element binding protein 3 like 1)
- DAB2IP (DAB2 interacting protein)
- DLX1 (distal-less homeobox 1)
- EMILIN1 (elastin microfibril interfacer 1)
- ERFE (erythroferrone)
- FBN1 (fibrillin 1)
- FSTL3 (follistatin like 3)
- GDF3 (growth differentiation factor 3)
- GPC1 (glypican 1)
- GPR155 (G protein-coupled receptor 155)
- GREM1 (gremlin 1, DAN family BMP antagonist)
- HIPK2 (homeodomain interacting protein kinase 2)
- HRG (histidine rich glycoprotein)
- HTRA3 (HtrA serine peptidase 3)
- IL4 (interleukin 4)
- LRP2 (LDL receptor related protein 2)
- NBL1 (NBL1, DAN family BMP antagonist)
- NEDD4 (NEDD4 E3 ubiquitin protein ligase)
- NOG (noggin)
- NOTCH1 (notch receptor 1)
- NR2F2 (nuclear receptor subfamily 2 group F member 2)
- PIK3CB (phosphatidylinositol-4,5-bisphosphate 3-kinase catalytic subunit beta)
- PTPN1 (protein tyrosine phosphatase non-receptor type 1)
- SEMA6A (semaphorin 6A)
- SHISA2 (shisa family member 2)
- SKI (SKI proto-oncogene)
- SKIL (SKI like proto-oncogene)
- SKOR1 (SKI family transcriptional corepressor 1)
- SKOR2 (SKI family transcriptional corepressor 2)
- SMAD6 (SMAD family member 6)
- SMAD7 (SMAD family member 7)
- SMURF2 (SMAD specific E3 ubiquitin protein ligase 2)
- SOST (sclerostin)
- SOSTDC1 (sclerostin domain containing 1)
- SPRY1 (sprouty RTK signaling antagonist 1)
- SPRY2 (sprouty RTK signaling antagonist 2)
- SPRY3 (sprouty RTK signaling antagonist 3)
- SULF1 (sulfatase 1)
- SULF2 (sulfatase 2)
- THBS1 (thrombospondin 1)
- TMEM53 (transmembrane protein 53)
- TNFAIP6 (TNF alpha induced protein 6)
- TRIM33 (tripartite motif containing 33)
- VWC2 (von Willebrand factor C domain containing 2)
- VWC2L (von Willebrand factor C domain containing 2 like)
- WNT1 (Wnt family member 1)

GO term: negative regulation of cellular response to growth factor stimulus
Any process that decreases the rate, frequency, or extent of a change in state or activity of a cell (in terms of movement, secretion, enzyme production, gene expression, etc.) as a result of a growth factor stimulus.
Identifier: GO:0090288
Parent terms: is a negative regulation of response to stimulus; is a regulation of cellular response to growth factor stimulus
Regulates: negatively regulates cellular response to growth factor stimulus
Child terms with annotated genes: negative regulation of BMP signaling pathway (32); negative regulation of vascular endothelial growth factor receptor signaling pathway (4); negative regulation of fibroblast growth factor receptor signaling pathway (10); negative regulation of neurotrophin TRK receptor signaling pathway (2); negative regulation of cellular response to vascular endothelial growth factor stimulus (9); negative regulation of cellular response to transforming growth factor beta stimulus (2); negative regulation of cellular response to hepatocyte growth factor stimulus (1)
